# mitochondrial complex V (ATP synthase) deficiency nuclear type 7

Organism: Xenopus laevis
Source: Alliance of Genome Resources disease annotations
Evidence codes: IEA electronic annotation

A mitochondrial complex V (ATP synthase) deficiency that has material basis in homozygous or compound heterozygous mutation in the ATP5PO gene on chromosome 21q22.11.

Associated genes (2):
- atp5po.L (ATP synthase peripheral stalk subunit OSCP L homeolog): implicated via orthology, IEA based on ATP5PO (Hsa)
- atp5po.S (ATP synthase peripheral stalk subunit OSCP S homeolog): implicated via orthology, IEA based on ATP5PO (Hsa)

Identifier: DOID:0070464
Synonyms: ATP5PO-RELATED CONDITION; MC5DN7
Parent terms: is a autosomal recessive disease; is a mitochondrial complex V (ATP synthase) deficiency
